# congenital myopathy 18

Organism: Danio rerio
Source: Alliance of Genome Resources disease annotations
Evidence codes: IEA electronic annotation

A congenital myopathy that is characterized by the onset of symptoms of muscle weakness in early childhood, including in utero and infancy and that has material basis in compound heterozygous or heterozygous mutation in the CACNA1S gene on chromosome 1q32.

Associated genes (2):
- cacna1sa (calcium voltage-gated channel subunit alpha1 Sa): implicated via orthology, IEA based on CACNA1S (Hsa)
- cacna1sb (calcium voltage-gated channel subunit alpha1 Sb): implicated via orthology, IEA based on CACNA1S (Hsa)

Identifier: DOID:0081350
Synonyms: CMYO18; CMYP18; congenital myopathy 18 due to dihydropyridine receptor defect; congenital myopathy due to dihydropyridine receptor defect; DHPR CONGENITAL MYOPATHY; DHPRM
Parent terms: is a autosomal dominant disease; is a autosomal recessive disease; is a congenital myopathy
